negative regulation of molecular function (GO:0044092)
Rattus norvegicus, miEAA, GO Annotations indirect mature

microRNAs (1):
rno-miR-203a-3p
